Cilium
Homo sapiens, Enrichr library Jensen COMPARTMENTS

Set type: proteins located in a subcellular compartment
Resource: http://compartments.jensenlab.org/

Genes (482):
ABCA4, ABHD2, ACTL7A, ADCY10, ADCY3, ADCY5, ADCY6, AGBL2, AGBL4, AHI1, AK1, AK2, AK8, AKAP3, AKAP4, AKT1, ALMS1, AMBRA1, ANKMY2, ANKS6, ANXA1, APP, ARFGEF2, ARHGAP35, ARL13B,
ARL2BP, ARL3, ARL6, ARR3, ATG14, ATG16L1, ATG5, ATG7, ATP2B2, ATP2B4, ATP8A2, AURKA, B9D1, B9D2, BBIP1, BBOF1, BBS1, BBS10, BBS12, BBS2, BBS4, BBS5, BBS7, BBS9, BEST2,
C10orf90, C2CD3, CABS1, CABYR, CACNA1F, CASK, CATSPER1, CATSPER2, CATSPER3, CATSPER4, CATSPERB, CATSPERD, CATSPERG, CAV1, CC2D2A, CCDC183, CCDC39, CCDC40, CCDC63, CCP110, CCR6, CCSAP, CCT8, CDHR1, CDK20,
CENPF, CEP104, CEP126, CEP131, CEP162, CEP164, CEP19, CEP20, CEP250, CEP290, CEP295, CEP41, CEP83, CEP89, CETN1, CETN2, CFAP100, CFAP126, CFAP157, CFAP20, CFAP206, CFAP221, CFAP410, CFAP418, CFAP45,
CFAP46, CFAP53, CFAP54, CFAP58, CFAP65, CFAP70, CFAP73, CFAP74, CFAP77, CIB2, CILK1, CIMAP1A, CIMAP3, CLTB, CNGA1, CNGA2, CNGA3, CNGA4, CNGB1, CNGB3, CPAP, CPLANE1, CPLANE2, CROCC, CYLD,
CYRIB, CYS1, DAAM1, DAW1, DCDC2, DDX6, DEFB1, DHRS3, DISC1, DLD, DNAAF1, DNAAF11, DNAAF19, DNAH1, DNAH10, DNAH11, DNAH12, DNAH14, DNAH17, DNAH2, DNAH3, DNAH5, DNAH6, DNAH7, DNAH8,
DNAH9, DNAI1, DNAI2, DNAJB13, DNAL4, DNALI1, DRC1, DRC3, DRC4, DRC7, DRC9, DRD1, DRD2, DRD5, DYNC2H1, DYNC2I1, DYNC2I2, DYNC2LI1, DYNLL1, DYNLL2, DYNLRB1, DYNLRB2, DYNLT4, DZIP1, DZIP1L,
EFHC1, EHD1, EHD3, ELMOD3, ENKUR, EPS15, EVC, EVC2, EZR, FAM161A, FBF1, FLACC1, FLCN, FSCB, GABARAP, GLI1, GLI2, GLI3, GLIPR1L1, GNA11, GNAQ, GNAT1, GNAT2, GNAT3, GNB1,
GNB5, GPI, GPR161, GRK1, GRK4, GRK7, GRXCR1, GSTM3, GUCA1A, GUCA1B, GUCA1C, GUCA2B, GUCY2D, GUCY2F, HAVCR1, HHIP, HIF1A, HK1, HSP90AA1, HTR6, HYDIN, IFT122, IFT140, IFT172, IFT20,
IFT22, IFT25, IFT27, IFT38, IFT43, IFT46, IFT52, IFT54, IFT56, IFT57, IFT70A, IFT70B, IFT74, IFT80, IFT81, IFT88, INHA, INPP5E, INTU, INVS, IQCB1, IQUB, JADE1, KIAA0586, KIF17,
KIF19, KIF27, KIF2A, KIF3A, KIF3B, KIF3C, KIF5A, KIF5B, KIF5C, KIF7, KIFAP3, KLC3, KNCN, LCA5, LDHC, LOC100653515, MACIR, MAK, MAP1B, MAP1LC3B, MAP4, MAPT, MARK4, MERTK, MKKS,
MKS1, MNS1, MOK, MYO5A, MYO7A, MYOC, MYRIP, NAPEPLD, NAXE, NEDD1, NEK4, NEK8, NHERF1, NIN, NME5, NME8, NPHP1, NPHP3, NPHP4, NUBP1, NUBP2, OCRL, ODAD1, ODAD2, ODAD3,
ODF1, ODF2, ODF4, OFD1, OPN1LW, OPN1MW2, OPN1SW, OPN5, OXCT2, PACRG, PAFAH1B1, PCARE, PCDH15, PCDHB15, PCDHB8, PCM1, PDC, PDE4C, PDE6A, PDE6B, PDE6G, PDZD7, PFKM, PGAM4, PGK2,
PHLPP2, PIK3C3, PIK3R4, PKD1, PKD1L1, PKD2, PKD2L1, PKHD1, PKHD1L1, PKM, POC1A, POC1B, PPEF2, PRKACA, PRKACB, PRKACG, PRKAR1A, PRKAR1B, PRKAR2A, PRKAR2B, PROM1, PROM2, PRPH2, PSEN1, PTCH1,
PTCHD3, PTGS1, PTPN23, PTPRK, RAB10, RAB15, RAB27A, RAB28, RAB3IP, RAB8A, RAC1, RGS9, RGS9BP, RHO, RILPL1, RILPL2, RNF38, ROM1, ROPN1B, ROPN1L, RP1, RP1L1, RP2, RPGR, RPGRIP1,
RPGRIP1L, RSPH1, RSPH4A, RSPH9, RTTN, SAG, SAXO1, SCLT1, SCNN1A, SEPTIN12, SEPTIN2, SEPTIN4, SEPTIN7, SEPTIN9, SHANK2, SHANK3, SLC25A31, SLC26A3, SLC26A6, SLC9C1, SLIRP, SMO, SNAP29, SNTN, SORD,
SPA17, SPAG16, SPAG17, SPAG4, SPAG6, SPATA6, SPATA7, SPEF1, SPEF2, SPTBN5, SQSTM1, SSNA1, SSTR3, SSX2IP, STOML3, STRC, SUFU, TAPT1, TAS2R4, TAS2R43, TAS2R46, TBC1D30, TBC1D32, TBC1D7, TBCC,
TCHP, TCTN1, TCTN2, TCTN3, TEKT1, TEKT2, TEKT3, TEKT4, TEKT5, TMEM107, TMEM138, TMEM141, TMEM17, TMEM216, TMEM218, TMEM231, TMEM237, TMEM67, TMEM80, TOGARAM1, TOPORS, TPGS1, TRIM59, TRPV4, TSGA10,
TSPEAR, TSSK1B, TTBK2, TTC21A, TTC21B, TTC8, TTLL11, TTLL3, TTLL4, TTLL5, TTLL6, TTLL7, TTLL8, TTLL9, TUB, TUBB4A, TUBG1, TULP1, TULP2, TULP3, TULP4, TXNDC8, ULK3, UMOD, UNC119B,
USH1C, USH1G, USH2A, WDPCP, WDR19, WDR35, WRAP73
